histone H4K20me2 reader activity
Dictyostelium discoideum, Gene Ontology annotations

A histone reader that recognizes a histone H4 dimethylated at lysine 20.

Identifier: GO:0140005
Parent terms: is a histone H4 reader activity
Aspect: molecular function
Evidence codes: IBA biological aspect of ancestor

Genes annotated directly (2):
- DDB_G0286539 (hypothetical protein): enables, IBA
- DDB_G0283749 (hypothetical protein): enables, IBA
